# TG(20:2n6/24:0/20:5(5Z,8Z,11Z,14Z,17Z))

Organism: Homo sapiens
Source: Harmonizome dataset HMDB Metabolites of Enzymes
Set type: metabolite
Association: protein-metabolite associations by manual literature curation
Measurement: association by literature curation

Genes (34):
LIPF, CEL, LPL, CPT1B, PNLIP, CETP, PLB1, CPT2, APOA1, MTTP, LIPG, P4HB, LIPC, PNPLA4, PNLIPRP2, APOE, APOB, DGAT2, APOC3, MGLL, SLC27A1, MOGAT3, LIPA, DGAT1, CD36,
PNPLA3, LIPE, MOGAT2, MOGAT1, APOA4, CPT1A, APOA5, CES1, PNLIPRP1

Link: http://www.hmdb.ca/metabolites/HMDB53351
